Relations of Homo sapiens ORC2 in curated interaction databases, through Pathway Commons

ORC2 interacts with ACTC1 (BioGRID) [PMID 30890647]; ADAMTS6 (BIND) [PMID 16109380]; AKT1S1 (BIND) [PMID 15910003, 16109380]; ALKBH4 (BioGRID) [PMID 33961781]; ANG (IntAct) [PMID 28777577]; APC (BIND) [PMID 16109380]; APEX1 (IntAct) [PMID 20808282]; APOA1 (BIND) [PMID 15910003]; AR (BioGRID) [PMID 33640491]; ASXL2 (BioGRID) [PMID 36180891]; ATM (BIND) [PMID 15910003]; BAX (BIND) [PMID 15910003, 16109380]; BBC3 (BIND) [PMID 15910003, 16109380]; BIRC2 (BIND) [PMID 15910003]; BIRC3 (BIND) [PMID 15910003]; BLVRB (BIND) [PMID 15910003, 16109380]; BNIP1 (BIND) [PMID 16109380]; BRCA1 (BioGRID) [PMID 17525332, 25184681]; BRD8 (BIND) [PMID 16109380]; BRINP1 (IntAct/BioGRID) [PMID 26496610]; C1QTNF2 (BIND) [PMID 16109380]; CAMK2A (BIND) [PMID 16109380]; CARTPT (BioGRID) [PMID 33961781]; CBX3 (BioGRID) [PMID 34079125]; CBX5 (BioGRID) [PMID 21383955].
ORC2 interacts with CCL2 (BioGRID) [PMID 21383955]; CCNA1 (IntAct) [PMID 11931757]; CCNA2 (IntAct/BioGRID) [PMID 11931757, 31160578]; CCNB1 (BIND) [PMID 16109380]; CCND1 (BIND) [PMID 15910003]; CCNO (BIND) [PMID 16109380]; CD209 (BIND) [PMID 15910003, 16109380]; CD82 (BIND) [PMID 15910003]; CDC42BPB (BioGRID) [PMID 26344197]; CDC42EP5 (BIND) [PMID 15910003, 16109380]; CDC45 (BioGRID/HPRD) [PMID 9660782, 12614612]; CDC5L (BIND/IntAct/BioGRID/HPRD) [PMID 15232106, 20467437]; CDC6 (BIND/IntAct/BioGRID/HPRD) [PMID 11046155, 12614612, 15232106]; CDK2 (BIND/IntAct/BioGRID/HPRD) [PMID 11931757, 15232106]; CDK7 (BIND) [PMID 16109380]; CDT1 (BIND/IntAct/BioGRID/HPRD) [PMID 15232106, 34599168]; CIC (BioGRID) [PMID 29844126]; CIT (BioGRID) [PMID 31586073]; CLU (BIND) [PMID 15910003]; CNGB3 (BIND) [PMID 15910003]; CNOT3 (BIND) [PMID 15910003, 16109380]; CRYBA4 (BioGRID) [PMID 33961781]; CSF2 (BIND) [PMID 16109380]; CSTF3 (BIND) [PMID 15910003]; CTNNA3 (IntAct/BioGRID) [PMID 32296183].
ORC2 interacts with CTSD (BIND) [PMID 15910003]; CYTH2 (BIND) [PMID 15910003, 16109380]; DBF4 (BioGRID) [PMID 12614612]; DDB2 (BIND) [PMID 15910003]; DDX6 (BioGRID) [PMID 35271311]; DLG2 (BIND) [PMID 15910003]; DPP9 (BIND) [PMID 15910003, 16109380]; DUSP1 (BIND) [PMID 16109380]; EBAG9 (BIND) [PMID 15910003]; EEF1A1 (IntAct) [PMID 20808282]; EEF2 (IntAct) [PMID 20808282]; EGR1 (BIND) [PMID 16109380]; EHD1 (BIND) [PMID 15910003]; ENPP2 (BIND) [PMID 15910003]; EP300 (IntAct/BioGRID) [PMID 20808282]; ERCC1 (BIND) [PMID 15910003, 16109380]; ERCC2 (BIND) [PMID 15910003, 16109380]; ERCC8 (BIND) [PMID 16109380]; ESR2 (BioGRID) [PMID 29509190]; EXT1 (BIND) [PMID 15910003]; EZH2 (BioGRID) [PMID 27634302]; FGF1 (BIND) [PMID 16109380]; FGF4 (BIND) [PMID 15910003]; FGFR1 (BIND) [PMID 15910003]; FGFR4 (BIND) [PMID 16109380].
ORC2 interacts with FLI1 (BIND) [PMID 15910003]; FLRT1 (BIND) [PMID 15910003]; FOSB (BIND) [PMID 15910003, 16109380]; FOSL1 (BIND) [PMID 15910003]; FOXD1 (BIND) [PMID 16109380]; FOXE1 (IntAct/BioGRID) [PMID 25609649]; FOXG1 (IntAct/BioGRID) [PMID 25609649]; FOXL1 (IntAct/BioGRID) [PMID 25609649]; FOXM1 (IntAct/BioGRID) [PMID 25609649]; FOXQ1 (IntAct/BioGRID) [PMID 25609649]; FOXS1 (IntAct/BioGRID) [PMID 25609649]; FST (BIND) [PMID 16109380]; FUT3 (BIND) [PMID 15910003, 16109380]; FXR1 (BioGRID) [PMID 24778252, 31160578, 33961781, 35271311]; GAL (BIND) [PMID 15910003]; GALNT10 (BIND) [PMID 16109380]; GDF15 (BIND) [PMID 15910003, 16109380]; GIPC1 (BIND) [PMID 15910003, 16109380]; GLRX (BIND) [PMID 16109380]; GPI (BIND) [PMID 15910003, 16109380]; GSTP1 (BIND) [PMID 15910003]; GTF2E2 (BIND) [PMID 15910003]; GTF2H1 (BIND) [PMID 15910003]; H2BC10 (BioGRID) [PMID 34079125]; H2BC21 (BioGRID) [PMID 35271311].
ORC2 interacts with H2BC4 (BioGRID) [PMID 34079125]; H2BC6 (BioGRID) [PMID 34079125]; H2BC7 (BioGRID) [PMID 34079125]; H2BC8 (BioGRID) [PMID 34079125]; H3-3A (BioGRID) [PMID 36089195]; H3-3B (BioGRID) [PMID 36089195]; H3-4 (BioGRID) [PMID 20850016]; H3C1 (IntAct/BioGRID) [PMID 29568061, 36089195]; H3C10 (IntAct/BioGRID) [PMID 29568061, 36089195]; H3C11 (IntAct/BioGRID) [PMID 29568061, 36089195]; H3C12 (IntAct/BioGRID) [PMID 29568061, 36089195]; H3C2 (IntAct/BioGRID) [PMID 29568061, 36089195]; H3C3 (IntAct/BioGRID) [PMID 29568061, 36089195]; H3C4 (IntAct/BioGRID) [PMID 29568061, 36089195]; H3C6 (IntAct/BioGRID) [PMID 29568061, 36089195]; H3C7 (IntAct/BioGRID) [PMID 29568061, 36089195]; H3C8 (IntAct/BioGRID) [PMID 29568061, 36089195]; H4C1 (BioGRID) [PMID 20850016, 30804502]; H4C11 (BioGRID) [PMID 20850016, 30804502]; H4C12 (BioGRID) [PMID 20850016, 30804502]; H4C13 (BioGRID) [PMID 20850016, 30804502]; H4C14 (BioGRID) [PMID 20850016, 30804502]; H4C15 (BioGRID) [PMID 20850016, 30804502]; H4C16 (BioGRID) [PMID 20850016, 30804502]; H4C2 (BioGRID) [PMID 20850016, 30804502].
ORC2 interacts with H4C3 (BioGRID) [PMID 20850016, 30804502]; H4C4 (BioGRID) [PMID 20850016, 30804502]; H4C5 (BioGRID) [PMID 20850016, 30804502]; H4C6 (BioGRID) [PMID 20850016, 30804502]; H4C8 (BioGRID) [PMID 20850016, 30804502]; H4C9 (BioGRID) [PMID 20850016, 30804502]; HAVCR1 (BIND) [PMID 16109380]; HBB (BIND) [PMID 15910003]; HBE1 (BIND) [PMID 15910003]; HDAC3 (BIND) [PMID 16109380]; HERPUD1 (BIND) [PMID 15910003]; HEY1 (BIND) [PMID 15910003]; HMGA1 (IntAct/DIP/BioGRID) [PMID 18234858, 18946490]; HNRNPCL2 (BioGRID) [PMID 33961781]; HNRNPH1 (BioGRID) [PMID 26760575]; HNRNPR (IntAct) [PMID 20808282]; HSPA1A (IntAct) [PMID 20808282]; HSPA1B (IntAct) [PMID 20808282]; ICAM1 (BIND) [PMID 15910003, 16109380]; IER2 (BIND) [PMID 15910003, 16109380]; IGF2 (BIND) [PMID 15910003]; IGF2-AS (BIND) [PMID 15910003]; IL11 (BIND) [PMID 15910003, 16109380]; IL3 (BIND) [PMID 16109380]; IL4 (BIND) [PMID 16109380].
ORC2 interacts with IL5 (BIND) [PMID 16109380]; IL9 (BIND) [PMID 16109380]; ILF2 (IntAct/BioGRID) [PMID 20808282]; ILF3 (IntAct) [PMID 20808282]; IMMP2L (IntAct) [PMID 31617661]; INSR (BIND) [PMID 15910003, 16109380]; IRF1 (BIND) [PMID 16109380]; JUNB (BIND) [PMID 15910003, 16109380]; JUND (BIND) [PMID 15910003, 16109380]; KAT6A (BioGRID) [PMID 36180891]; KAT7 (BioGRID) [PMID 16428461]; KCNJ14 (BIND) [PMID 15910003, 16109380]; KIF11 (IntAct/BioGRID) [PMID 26496610]; KIF14 (BioGRID) [PMID 31586073]; KLK3 (BIND) [PMID 15910003, 16109380]; LENG1 (BIND) [PMID 15910003, 16109380]; LENG8 (BIND) [PMID 15910003, 16109380]; LENG9 (BIND) [PMID 15910003, 16109380]; LIG1 (BIND) [PMID 15910003, 16109380]; LMNA (BioGRID) [PMID 22412018]; LMNB2 (BIND) [PMID 15910003, 16109380]; LMO1 (BIND) [PMID 15910003]; LRWD1 (IntAct/BioGRID) [PMID 20850016, 22935713, 22939629, 26344197, 26496610, 31160578 and 2 more]; MAP3K1 (BIND) [PMID 16109380]; MCM10 (BIND/IntAct/BioGRID/HPRD) [PMID 11095689, 15232106].
ORC2 interacts with MCM2 (BIND/IntAct/BioGRID/HPRD) [PMID 12614612, 15232106, 20808282]; MCM3 (IntAct/BioGRID/HPRD) [PMID 11046155, 12364596, 12614612, 20808282]; MCM4 (IntAct/BioGRID/HPRD) [PMID 12364596, 12614612, 20808282]; MCM5 (IntAct/BioGRID/HPRD) [PMID 12614612, 20808282, 26344197]; MCM6 (IntAct/BioGRID/HPRD) [PMID 12614612, 20808282]; MCM7 (IntAct/BioGRID/HPRD) [PMID 12614612, 20808282]; MCM8 (BIND/BioGRID) [PMID 15684404]; MEN1 (BIND) [PMID 15910003]; MMP1 (BIND) [PMID 15910003]; MORF4L1 (IntAct) [PMID 20808282]; MORF4L2 (IntAct) [PMID 20808282]; MRE11 (IntAct) [PMID 20808282]; MRPL23 (BIND) [PMID 15910003]; MSX2 (BIND) [PMID 16109380]; MTUS1 (BIND) [PMID 15910003]; MYADM (BIND) [PMID 15910003, 16109380]; MYC (BIND) [PMID 15910003]; NAA40 (BioGRID) [PMID 33916271]; NCAM1 (BIND) [PMID 15910003]; NDUFA3 (BIND) [PMID 15910003, 16109380]; NFATC1 (BioGRID) [PMID 25609649]; NPM1 (BIND) [PMID 16109380]; NR2C2 (BioGRID) [PMID 30463901]; NR2F6 (BIND) [PMID 15910003, 16109380]; NSD2 (BioGRID) [PMID 31248990].
ORC2 interacts with NUCKS1 (BioGRID) [PMID 22939629]; NUP98 (BIND) [PMID 15910003]; OAZ1 (BIND) [PMID 15910003, 16109380]; OBI1 (BioGRID) [PMID 31160578]; ORC1 (BIND/IntAct/DIP/BioGRID/HPRD) [PMID 10523313, 11323433, 11779870, 11931757, 12614612, 15232106 and 6 more]; ORC3 (IntAct/DIP/BioGRID/HPRD) [PMID 10402192, 11323433, 11395502, 12004060, 12614612, 15910003 and 10 more]; ORC4 (BIND/IntAct/DIP/BioGRID/HPRD) [PMID 9353276, 10523313, 11323433, 11395502, 12004060, 12614612 and 8 more]; ORC5 (BIND/IntAct/DIP/BioGRID/HPRD) [PMID 9765232, 10523313, 11323433, 11395502, 12004060, 12614612 and 10 more]; ORC6 (IntAct/DIP/BioGRID/HPRD) [PMID 10523313, 11323433, 12004060, 12614612, 15910003, 16549788 and 3 more]; P4HA2 (BIND) [PMID 16109380]; PARD6A (IntAct/BioGRID) [PMID 26496610]; PBK (BIND) [PMID 15910003]; PC (BIND) [PMID 15910003]; PCDHGA7 (BIND) [PMID 16109380]; PDLIM4 (BIND) [PMID 16109380]; PENK (BIND) [PMID 15910003]; PES1 (BioGRID) [PMID 26344197]; PIN1 (BIND) [PMID 15910003, 16109380]; PLEKHA4 (BioGRID) [PMID 31091453]; PLEKHB1 (BIND) [PMID 15910003]; PNKP (BIND) [PMID 15910003, 16109380]; POU4F3 (BIND) [PMID 16109380]; PRC1 (BioGRID) [PMID 31586073]; PRCP (BIND) [PMID 15910003]; PRKDC (IntAct) [PMID 20808282].
ORC2 interacts with PSCA (BIND) [PMID 15910003]; PSMC4 (BIND) [PMID 15910003, 16109380]; PVT1 (BIND) [PMID 15910003]; PYGM (BIND) [PMID 15910003]; QPCTL (BIND) [PMID 15910003, 16109380]; RABGAP1 (BioGRID) [PMID 26344197]; RAD18 (IntAct/BioGRID) [PMID 22681887, 32296183]; RAD50 (BIND/IntAct) [PMID 16109380, 20808282]; RASGRP2 (BIND) [PMID 15910003]; RBL1 (BIND) [PMID 15910003]; RBM8A (IntAct/BioGRID) [PMID 26496610]; RECQL4 (BioGRID) [PMID 29229926]; RELA (BIND) [PMID 15910003]; RFWD3 (BioGRID) [PMID 33044890]; RHOBTB3 (BIND) [PMID 16109380]; RIPPLY3 (IntAct/BioGRID) [PMID 32296183]; RNF4 (BioGRID) [PMID 29180619]; RNF8 (IntAct) [PMID 18001825]; RPA1 (BioGRID/HPRD) [PMID 12614612]; RPA2 (BioGRID/HPRD) [PMID 12614612]; RPGR (IntAct/BioGRID) [PMID 28514442, 33961781]; RPS9 (BIND) [PMID 15910003, 16109380]; RRM1 (BIND) [PMID 15910003]; RRM2B (BIND) [PMID 15910003]; RUNX1 (BioGRID) [PMID 28533407].
ORC2 interacts with RUVBL1 (IntAct) [PMID 20808282]; RUVBL2 (IntAct) [PMID 20808282]; S100B (BioGRID) [PMID 33961781]; SARS2 (BIND) [PMID 15910003, 16109380]; SCARA5 (BIND) [PMID 15910003]; SEMA3A (HPRD) [PMID 10523313, 12614612]; SF1 (BIND) [PMID 15910003]; SIGLEC12 (BIND) [PMID 15910003, 16109380]; SIRT2 (IntAct/BioGRID) [PMID 26186194, 28514442, 33961781]; SLC1A2 (BIND) [PMID 15910003]; SLC22A4 (BIND) [PMID 16109380]; SLC22A5 (BIND) [PMID 16109380]; SLC3A2 (BIND) [PMID 15910003]; SLC6A5 (BIND) [PMID 15910003]; SLIRP (BioGRID) [PMID 33961781]; SNRPA (BIND) [PMID 15910003, 16109380]; SNRPD2 (BIND) [PMID 15910003, 16109380]; SNW1 (IntAct/BioGRID) [PMID 20467437]; SPI1 (BIND) [PMID 15910003]; SPTBN4 (BIND) [PMID 15910003, 16109380]; STAR (BIND) [PMID 15910003]; STN1 (IntAct/BioGRID) [PMID 26186194, 28514442, 33961781]; SYNCRIP (IntAct) [PMID 20808282]; SYT8 (BIND) [PMID 15910003]; TAF7 (BIND) [PMID 16109380].
ORC2 interacts with TBC1D17 (BIND) [PMID 15910003, 16109380]; TBXA2R (BIND) [PMID 15910003, 16109380]; TCF7 (BIND) [PMID 16109380]; TCN1 (BIND) [PMID 15910003]; TEAD2 (IntAct/BioGRID) [PMID 25609649]; TERF1 (IntAct) [PMID 16799465]; TERF2 (IntAct/BioGRID) [PMID 16799465, 18761675]; TERF2IP (IntAct) [PMID 16799465]; TFPT (BIND) [PMID 15910003, 16109380]; TGFB1 (BIND) [PMID 15910003, 16109380]; TIPARP (BioGRID) [PMID 35439318]; TLK2 (IntAct) [PMID 33323470]; TMEM41B (BIND) [PMID 15910003]; TNFRSF10B (BIND) [PMID 15910003]; TP53 (BioGRID) [PMID 19197159]; TP53INP1 (BIND) [PMID 15910003]; TRDN (HPRD) [PMID 10523313]; TRIM5 (BIND) [PMID 15910003]; TRIM55 (BIND) [PMID 15910003]; TRIM6 (BIND) [PMID 15910003]; TRIM67 (BioGRID) [PMID 36215168]; TSEN34 (BIND) [PMID 15910003, 16109380]; TSPAN32 (BIND) [PMID 15910003]; TTYH1 (BIND) [PMID 15910003, 16109380]; UVRAG (BIND) [PMID 15910003].
ORC2 interacts with WEE1 (BIND) [PMID 15910003]; XAB2 (BIND) [PMID 15910003, 16109380]; XRCC5 (BioGRID/HPRD) [PMID 12393188, 15910003, 35831314]; XRCC6 (BioGRID) [PMID 15910003, 30585729, 31160578, 35831314]; ZFAT (BIND) [PMID 15910003]; ZNF302 (BIND) [PMID 15910003, 16109380]; ZNF330 (BioGRID) [PMID 34079125]; ZNF366 (BIND) [PMID 16109380]; ZNF610 (BIND) [PMID 15910003, 16109380]; ZNF613 (BIND) [PMID 15910003, 16109380]; ZNF880 (BIND) [PMID 15910003, 16109380]; ZPR1 (BIND) [PMID 15910003]; ZRANB1 (BioGRID) [PMID 35944360].
ORC2 is in a complex with CDC6 (CORUM) [PMID 15684404]; MCM8 (CORUM) [PMID 15684404]; ORC1 (IntAct/CORUM) [PMID 10945994, 11323433, 12045100, 14681455, 15618391, 16549788 and 1 more]; ORC3 (IntAct/CORUM) [PMID 10945994, 11323433, 12045100, 14681455, 15618391, 15910003 and 2 more]; ORC4 (IntAct/CORUM) [PMID 10945994, 11323433, 12045100, 14681455, 15618391, 15910003 and 2 more]; ORC5 (IntAct/CORUM) [PMID 10945994, 11323433, 12045100, 14681455, 15618391, 16549788 and 1 more]; ORC6 (IntAct/CORUM) [PMID 10945994, 11323433, 12045100, 14681455, 15910003, 16549788 and 1 more]; XRCC5 (CORUM) [PMID 15910003]; XRCC6 (CORUM) [PMID 15910003].